Disease: neuropathy
Species: Saccharomyces cerevisiae S288C
Database: Alliance of Genome Resources disease annotations
Description: A nervous system disease that is located in nerves or nerve cells.
Identifier: DOID:870
Synonyms: peripheral neuropathy
Parent terms: is a peripheral nervous system disease
Child terms with annotated genes: hereditary sensory and autonomic neuropathy (8); autosomal recessive congenital indifference to pain (1); familial episodic pain syndrome (1); mononeuropathy (33); neuritis (38); motor peripheral neuropathy (85); sensory peripheral neuropathy (3); inflammatory and toxic neuropathy (2); brachial plexus neuropathy (1); neuromuscular disease (312); cranial nerve disease (94); axonal neuropathy (4); erythromelalgia (1); diabetic neuropathy (22)
Further genes annotated only to more specific terms: 420
Evidence codes: IEA electronic annotation; IMP mutant phenotype; ISS sequence or structural similarity

Associated genes (5):
- TUB2 (beta-tubulin): implicated via orthology, IEA based on TUBB3 (Hsa)
- RQC2 (Rqc2p): implicated via orthology, IEA based on Nemf (Mmu)
- TYS1 (tyrosine--tRNA ligase TYS1): implicated, IMP PMID:30304524; ISS based on YARS1 (Hsa) PMID:30304524; ISS based on YARS1 (Hsa) PMID:36307205
- PHO85 (cyclin-dependent serine/threonine-protein kinase PHO85): implicated via orthology, IEA based on Cdk5 (Rno)
- YVC1 (Yvc1p): implicated via orthology, IEA based on TRPV4 (Hsa)
